# low-affinity L-arginine transmembrane transporter activity

Organism: Mus musculus
Source: Gene Ontology annotations
Aspect: molecular function
Evidence codes: IDA direct assay

Enables the transfer of L-arginine from one side of a membrane to the other. In low-affinity transport the transporter is able to bind the solute only if it is present at very high concentrations.

Genes annotated directly (1):
- Slc7a2 (solute carrier family 7 (cationic amino acid transporter, y+ system), member 2): enables, IDA PMID:8195186; IDA PMID:8385111

Identifier: GO:0097626
Synonyms: low affinity L-arginine transmembrane transporter activity
Parent terms: is a L-arginine transmembrane transporter activity; is a low-affinity basic amino acid transmembrane transporter activity
